# membrane depolarization during atrial cardiac muscle cell action potential (GO:0098912)

Organism: Mus musculus
Source: miEAA, GO Annotations indirect mature

microRNAs (6):
- mmu-miR-153-3p
- mmu-miR-15a-5p
- mmu-miR-344d-3p
- mmu-miR-344e-3p
- mmu-miR-410-3p
- mmu-miR-669f-3p
